negative regulation of defense response to virus by host
Homo sapiens, miEAA, miRPathDB GO Biological process mature

microRNAs (1):
hsa-miR-6856-3p
